# regulatory ncRNA-mediated post-transcriptional gene silencing

Organism: Homo sapiens
Source: Harmonizome dataset GO Biological Process Annotations 2025
Set type: biological process
Association: gene-biological process associations from curated gene annotations
Measurement: association by literature curation

Genes (24):
- AGO1 (argonaute RISC component 1)
- AGO2 (argonaute RISC catalytic component 2)
- AGO3 (argonaute RISC catalytic component 3)
- AGO4 (argonaute RISC component 4)
- AJUBA (ajuba LIM protein)
- CELF1 (CUGBP Elav-like family member 1)
- CNOT1 (CCR4-NOT transcription complex subunit 1)
- DHX9 (DExH-box helicase 9)
- EIF6 (eukaryotic translation initiation factor 6)
- HELZ (helicase with zinc finger)
- HELZ2 (helicase with zinc finger 2)
- LIMD1 (LIM domain containing 1)
- MOV10 (Mov10 RNA helicase)
- MOV10L1 (Mov10 like RNA helicase 1)
- NCBP1 (nuclear cap binding protein subunit 1)
- NCBP2 (nuclear cap binding protein subunit 2)
- NCBP3 (nuclear cap binding subunit 3)
- SND1 (staphylococcal nuclease and tudor domain containing 1)
- STAU1 (staufen double-stranded RNA binding protein 1)
- TNRC6A (trinucleotide repeat containing adaptor 6A)
- TNRC6B (trinucleotide repeat containing adaptor 6B)
- TNRC6C (trinucleotide repeat containing adaptor 6C)
- TSNAX (translin associated factor X)
- WTIP (WT1 interacting protein)

Link: http://amigo.geneontology.org/amigo/term/GO:0035194
